prothoracic leg
Drosophila melanogaster, Alliance of Genome Resources curated wild-type expression

Leg of the prothoracic segment.

Identifier: FBbt:00004663
Synonyms: first leg; foreleg; T1 leg
Parent terms: is a leg; is a ventral ectoderm derivative; part of adult prothoracic segment
Child terms with annotated genes: prothoracic leg sensillum (22); prothoracic coxa (1); prothoracic tibia (4); prothoracic trochanter (2); prothoracic femur (6); prothoracic coxa-trochanter joint (1); prothoracic tarsus (47); prothoracic leg hair plate (1)

Genes expressed here (30):
- CheA29a (Chemosensory protein A 29a): (adult stage, northern) PMID:11904775
- CheB38a (Chemosensory protein B 38a): (adult stage, RT-PCR) PMID:18952610
- CheB38b (Chemosensory protein B 38b): (adult stage, RT-PCR) PMID:18952610
- CheB38c (Chemosensory protein B 38c): (adult stage, RT-PCR) PMID:18952610
- CheB42a (Chemosensory protein B 42a): (adult stage, RT-PCR) PMID:18952610; (adult stage, western) PMID:11904775; 2 more
- CheB42b (Chemosensory protein B 42b): (adult stage, RT-PCR) PMID:18952610
- CheB42c (Chemosensory protein B 42c): (adult stage, RT-PCR) PMID:18952610
- CheB53a (Chemosensory protein B 53a): (adult stage, RT-PCR) PMID:18952610
- CheB53b (Chemosensory protein B 53b): (adult stage, RT-PCR) PMID:18952610
- CheB74a (Chemosensory protein B 74a): (adult stage, RT-PCR) PMID:18952610
- CheB93a (Chemosensory protein B 93a): (adult stage, RT-PCR) PMID:18952610
- CheB93b (Chemosensory protein B 93b): (adult stage, RT-PCR) PMID:18952610
- Cyp4d21 (Cytochrome P450 4d21): (adult stage, in situ reporter) PMID:18716335
- dsx (doublesex): (adult stage, in situ reporter) PMID:24991959
- Gr22b (Gustatory receptor 22b): (adult stage, in situ reporter) PMID:15202999
- Gr22c (Gustatory receptor 22c): (adult stage, in situ reporter) PMID:11516643
- Gr22e (Gustatory receptor 22e): (adult stage, in situ reporter) PMID:15202999
- Gr28b (Gustatory receptor 28b): (adult stage, in situ reporter) PMID:15202999
- Gr32a (Gustatory receptor 32a): (adult stage, in situ reporter) PMID:15202999
- Gr5a (Gustatory receptor 5a): (adult stage, in situ reporter) PMID:15202999
- Gr66a (Gustatory receptor 66a): (adult stage, in situ reporter) PMID:15202999; (adult stage, in situ reporter) PMID:11516643; 1 more
- Gr68a (Gustatory receptor 68a): (adult stage, in situ reporter) PMID:12971900; (adult stage, in situ reporter) PMID:26083710
- Gyc89Db (Guanylyl cyclase at 89Db): (adult stage, in situ reporter) PMID:21350862
- Ir52c (Ionotropic receptor 52c): (adult stage, RT-PCR) PMID:25123314
- Ir52d (Ionotropic receptor 52d): (adult stage, RT-PCR) PMID:25123314
- Ir52e: (adult stage, RT-PCR) PMID:25123314
- pain (painless): (adult stage, in situ reporter) PMID:22073144
- ppk23 (pickpocket 23): (adult stage, in situ reporter) PMID:22457513; (adult stage, in situ reporter) PMID:26083710
- ppk25 (pickpocket 25): (adult stage, transcript expression) PMID:22457513; (adult stage, in situ reporter) PMID:22457513
- VGlut (Vesicular glutamate transporter): (adult stage, in situ reporter) PMID:22120935; (third instar larval stage, in situ reporter) PMID:22120935; 1 more

Further genes annotated to more specific terms (49):
ap, ato, cato, Desi, fkh, fru, Gr22d, Gr28a, Gr33a, Gr36a, Gr39a, Gr39b, Gr43a, Gr58c, Gr59a, Gr59d, Gr61a, Gr64c, Gr64e, Gr64f, Gr89a, Gr8a, Gr93b, Gr98d, grn,
Ir20a, Ir47a, Ir52a, Ir56b, Ir56d, Ir62a, Ir76b, Ir7a, Ir94h, lncRNA:sphinx, NaCP60E, Obp19d, Obp57d, Obp57e, Poxn, ppk11, ppk13, ppk19, Scr, sens, shg, smid, stan, Tmc
